Nkx6-1 (NK6 homeobox 1)
Mus musculus, ChIP-Atlas target genes

Method: ChIP-seq peaks within 1 kb of the transcription start site, averaged over public experiments; at most 1,000 genes are listed

Genes ranked by mean peak score (998):
Ing3, Prdm13, Zfp317, Rnf4, Sspn, Zfp408, Sgpp1, Maf, Ppm1b, Rccd1, Plppr1, Zfp952, Guk1, Mrps17, Nfatc2ip, Spry4, Nhlrc2, Dclre1a, Dcun1d1, Map2k6, Creb3l2, Gm10509, Zfp148, Zfp948, Cmip,
Men1, H2bc24, H2bc23, H2ac24, H2ac23, Otop3, Rsph4a, Map3k5, Eif3f, H2az2, Lipt1, B4galt3, Oasl1, Creb3l1, Ints10, Rnmt, Mims1, Anapc15, Ptprr, Gm4791, Skic3, Arsk, Gse1, Ppm1k, Otub1,
Rfx6, Cacna1c, Palb2, Nifk, Dctn5, Btbd9, Mrps31, Xrcc5, Gem, Asf1a, Gcnt2, Rps19bp1, Rpl38, Hspa9, Ambra1, Marf1, Ccdc77, Myt1, Ogt, Zfp608, Atp6v0a1, Clasp2, Fam181a, Gid4, Timm8b,
Sdhd, Fgd4, Mbnl2, Tmem101, Hip1, Kctd5, Cpn1, Tomm20, Asmt, Gtpbp4, Proser1, Nhlrc3, Cdc50a, Wipi1, Rcan3, Dusp23, Gpx3, Sgf29, Dcps, Rbm25, Kifap3, Acsf3, H3c6, Lrrc61, Taar4,
Tomm40, Ankhd1, Slc39a3, Hexim2, Slc16a11, Lmbrd1, Phc2, Vps11, Prdm4, F8a, Psmd1, Dus1l, Trmt10b, Dctn3, Rfx3, Rttn, Sowaha, Prdm12, Nme1, Dpagt1, Pacrgl, Zbtb40, Rapgef2, Opa1, Tmub2,
Zc3h6, Rrp15, Cul2, Akr1c13, Vps28, Elavl4, Degs1, Znhit3, Ccdc57, Rae1, Zfhx4, Vps72, Fbxw7, Uri1, Pex3, Adat2, Mrpl44, Kcnj13, Akr1c19, Chordc1, Kat6b, Dusp6, Tnk1, Dcaf15, Med23,
Zfp276, Vps9d1, Mrpl21, Ighmbp2, Kxd1, Zc3h12c, Fra10ac1, Oip5, Nusap1, Nfrkb, Drg2, Trp53rka, Ndufs7, Pagr1a, Rufy3, Prr13, Vta1, Pank4, Rnf32, Supt7l, Slc4a1ap, Snx17, Eif2b4, Poc1a, Zup1,
Rpl3, Hdac4, Herpud1, Poc5, Dnajc4, Amer1, Cyth1, Ckap2, Zfp672, Eloc, Urm1, Rbm48, Pex1, Gtf2h4, Nsrp1, Psmd3, Bbc3, Zfp869, Top3b, Mrpl1, Agk, Akr1c12, Usp39, Supt4a, Dapl1,
Pigyl, Tti2, Utp3, Neu3, Pop5, Fam135a, Dctn6, Uspl1, Brd3os, Gm4925, Arl1, Psmg3, Nsun4, Ssbp1, Kdm3a, Zfp524, Tcf7l2, Fiz1, Mmadhc, Gm13290, Gm13289, Gm13288, Gm13285, Fem1b, Bloc1s4,
Mrpl39, Strap, Zfp91, Lpxn, Gne, Pcid2, Cul4a, Mrpl28, Eif2b3, Slc33a1, Phf5a, Aco2, Trp53rkb, Dynlrb1, Iapp, Tyw3, Cryz, Plekhm1, Med6, Mlst8, Lclat1, Sh3gl2, Uqcrc1, Sbk1, Ptpn13,
Tox4, Tmem222, Rab2b, Rundc3a, Tbc1d7, Banp, Kdm8, Exoc2, Prrg2, Nosip, Setdb1, Ubac1, Acp2, Sall4, Lsg1, Galk2, Cops2, Calr3, 1700030K09Rik, Mrpl55, Dnajc16, Ccar2, Rptor, Trmt2a, Ranbp1,
Fndc3b, Pdss2, Nipal3, Slco2a1, Cnep1r1, Stoml2, Retsat, Elmod3, Ip6k2, Zfp143, Ppargc1a, Dcaf10, Tctn2, Mrfap1, Fut10, Mettl25, Elf3, Ccdc59, Acbd5, Sec22b, Eef1a1, Garre1, Stk11ip, Marchf2, Mapk10,
Gm13286, Ccdc28b, Alkbh5, Plekha6, Bclaf1, Arid1a, Med4, Fez1, Cntnap2, Spred2, Rpl13, Elof1, Snx12, Rnf26, Rps23, Prcc, Sash1, Nudt5, Cdc123, C1qa, Myt1l, Cdkn1b, Cct8, Scn3a, Nphp4,
Kcnab2, Dok5, Depp1, Cpap, Taok3, H2bc21, H2ac20, Umad1, Rpa3, Gtpbp1, Sh3gl1, Fnbp4, Gm13287, Zfp473, Vrk3, Trio, Ino80b, H2bc11, H2ac11, Ddx56, Anapc5, Txnl4b, Kmt2d, Dhx38, Dap,
Cstf1, Aurka, Arl15, Polr1has, Polr1h, Cstf3, Exosc2, Tssk6, Tcf3, Ndufa13, G6pc2, Zc2hc1c, Acyp1, Dhodh, Cops4, Zfpl1, Cdca5, Anapc10, Abce1, Mettl17, Ier3ip1, Rsl24d1, Lemd2, Kdm1a, Rexo4,
Srrm2, Sh3bp5l, Pcdh15, Snrpb2, Arl6ip5, Zfp146, Rpl32, Pla2g12a, Myl6, Ngdn, Ctnnb1, Asf1b, Rpl27, Ncbp3, Xpc, Snrnp27, Runx2, Lsm3, Ccdc177, Slc39a9, Erh, Vps51, Nlk, Zfp119a, Tpgs1,
5730455P16Rik, Ints5, Chmp7, Mcc, Chmp1b, Dhx16, Ankle2, Rangap1, Myo1c, Gtf3c5, Glrx, Cltc, Rpl22, Ndrg3, Otx1, Nup54, Sugct, Mplkip, Cln5, Tmf1, Tma16, Nomo1, Trappc8, Prkcsh, Ppp1r37,
Hes1, Copg1, Odad3, Gsk3a, Adnp, Napg, Mfap1b, Impdh2, Ccdc9, Hoxc5, Fbxo8, Cep44, Atxn7l3b, Gtf2i, Wdr36, Dynlt2a2, Dynlt2a3, Cd2ap, Zfp354b, Setd1a, Pomt1, Ndufb7, Dhx33, Ddx10, Cox19,
Arhgap11a, Ist1, Eif2b2, Btbd8, Zfp667, Tmem218, Ndufa12, Ints7, Ffar2, Fam149b, Ecd, Dtl, Pigf, Cript, Snrpc, Isy1, Usp30, Rmdn3, Katnal2, Klhdc4, Mettl9, Elf2, Ccdc142, Ipo8, Anks3,
Dnaaf8, Ndufs3, Mterf4, Morc3, Kbtbd4, Gm13272, Imp4, Vma22, Tatdn3, Pknox1, Nsl1, Pdxdc1, Mtfr1l, Mpv17l, Ccdc12, Snrpd3, Prr14, Gucd1, Aurkaip1, Rassf7, Mmachc, Ccdc163, Maml3, Jmjd1c, Tmbim4,
Ift56, Slc4a2, Prrc2a, Gm13276, Ehd4, Zzef1, Cyb5d2, Chchd2, Fbxo31, Chchd3, Gbe1, Tdrkh, Rab40c, Nuf2, Dad1, Abhd4, Ube4a, Tmem95, Gm13279, Gm13278, Sumf1, Bms1, Bbs1, Eva1c, Slc35b1,
Ruvbl1, Cdc16, Tmem97, Slc25a26, Cnot10, Rpl23a, Rhbdl2, Prepl, Camkmt, Rpain, Tank, Otud6b, Ints4, Gm13275, Trub2, Senp8, Pou2f1, Myo9a, Cry2, Rad54l2, Mrpl3, Mnat1, Fubp3, Antkmt, Wdr12,
Khsrp, Carf, Tut1, Gm13277, Chga, Polr1f, Rsrc1, Map2k7, 9430069I07Rik, Ndufc2, Dcp1a, Rbm39, Ndufb3, Hycc2, Ap1m1, Aldoc, Gna13, Vkorc1, Ncam1, Hif1an, Btbd17, Sec23a, Ppip5k2, Gin1, Krr1,
Fam110b, Mrpl30, Mitd1, Zfp959, Tmt1a, Cenpc1, Wdr31, Vps13d, Snx1, Rab33b, Nat10, Msx2, Inip, Bcl6, Ascc3, Sf3a3, Elmo1, Bag6, Atp5mc3, Zbtb45, Ube3c, Ube3b, Kctd10, Gimap5, Frmd5,
Dmap1, Commd2, Mkrn2, Tex261, Spcs3, Ifnz, Ahcyl2, Zbed4, Lonp1, Glce, Dennd6b, Catsperd, Smarcal1, Rlf, Ranbp9, Slc27a1, Phb1, Cstf2t, Ap3s2, Mtf2, Nop53, Htra2, Prss53, Kcnj6, Timm17a,
Srp72, Rnft1, Timm21, Fbxo15, Zfp560, Timm10, Tbc1d10b, Rtraf, Rpl13a, Rnf7, Mylpf, Mybphl, Cpsf1, Ccdc174, Brf2, Tmem242, Rnf216, Mrln, Ap1g1, Sntb2, Sdcbp, Rps7, Mpped2, Ift27, Klhl20,
Plscr1, Zfp106, Tcta, Rhoa, Ndufs2, Myl4, Ddx18, Cdc27, Tm4sf4, Pcsk1n, Cnot3, Tmtc3, Ins1, Cep290, Tprg1l, Rap2a, Rad51ap1, Ferry3, Cgrrf1, C2cd5, Trap1, Mtmr9, Hdac9, Cdk5, Tmem131,
Usf3, Tmem254, Zfp219, Lsm4, Got2, E2f4, Zfp764l1, Ppp6r3, Ing4, Pet117, Npr1, Kat14, Ints14, Eif2ak3, Dcaf1, Mrpl2, Klc4, Ddost, Zmpste24, Mlec, Vamp4, Yipf2, Trpm7, Timm29, Dpy19l4,
Calm2, Ints6l, Hdac10, Cdk5rap1, Fmc1, Clcn3, Ube2j2, Tfpt, Prpf31, Mfsd8, Lztfl1, Tlnrd1, Prkacb, Kifc3, Ins2, Fbxo11, Ermardl2, Tob2, Gm6712, Tial1, Svop, Ing1, Cxxc1, Tbp, Plcl2,
Ddx5, Cep95, Ap1ar, Trim46, Krtcap2, Nsa2, Gfm2, Epn1, Calm3, Tspan4, Polr2l, Phlpp1, Nr1h4, Neurl4, Myo10, Ddx47, 2810408A11Rik, Ubxn10, Ric8b, Ift38, 1700037C18Rik, Rpl5, Rpl41, Diaph1, Shroom2,
Mtmr6, Msh5, Gabarapl2, Spns1, Sec13, Stx16, Pigq, Clcc1, Zfp444, Zfp207, Defb1, Polr2a, Pak4, Yrdc, Ube2f, Trim23, Trappc13, Slc7a14, Shld3, 1110065P20Rik, Tmem135, Eapp, Tcte3, Pkdcc, LTO1,
Ermard, Asl, Acbd6, Ybey, Spon2, Rplp0, Mcm3ap, Tmem183a, Plekhh3, Kif3b, E4f1, Ciao3, Smarcd1, Ruvbl2, Mycbp2, Hexim1, Gys1, Cenpu, Csnk1g2, Pan2, Lrch4, Trafd1, Rab23, Atg101, Zkscan1,
Gtpbp8, Zfp607b, Tesk2, Paip1, Elmo2, Ptprf, Gorasp2, Rbbp5, Pla2g15, Nelfb, Mrps22, Lpcat4, Kdm5c, Gosr1, Dnajc11, Clstn3, Jazf1, Glis3, Tent2, Fyco1, Coa6, Rps29, Ints12, Gstcd, Fam8a1,
Zfp113, Trip4, Nudt13, Mdc1, Abi1, Kpna6, Harbi1, Atg13, Map3k3, Ddx42, Ccdc47, Zfp963, Rnf14, Elf1, Smg8, Riok3, Rgs9bp, Ptrhd1, Polr2j, N4bp2l2, Mrpl20, Kctd1, Ercc2, Dclk1, Cenpo,
Ankrd27, Zmym6, Xrn1, Them4, Rbm17, Proser3, Mtg1, Mrpl40, Hspb6, Hira, Ap4e1, Acvr1b, Zfp78, Yaf2, Tomm40l, Sap30, Apoa2, Spata1, Slc25a23, Gng5, Dgat1, Atm, Trappc2l, Tcf4, Galns,
Ap2a1, Usp2, Hspa14, Cdnf, Chmp5, Bag1, Rps26, Ythdc1, Msi1, Zfp784, Wfdc16, Tspyl2, Tef, Snrpa1, Ppwd1, Ppfia2, Kansl3, Gemin7, Cenpk, Cars1, Akap19, Yars1, S100pbp, Pef1, Ino80,
Zfp609, Tamm41, Dnaja3, Dhrs7, Xtbd1, Ywhaz, Fem1a, Clptm1, Rmp24, Zc4h2, Nudcd3, Aph1a, Wdr7, Gm13283, Farsa, Mios, Zdhhc6, Vti1a, Snrpb, Sec23ip, Akap11, Sra1, Golga3, Znhit6, Zfp943,
Zfp942, Tomm6, Tbcd, Rpp14, Mllt3, Ift74, Htd2, Get1, Gc, Clptm1l, Ap2s1, Uvrag, Eif4h, Brd10, Poc1b, Kcnab3, Cox18, Calm1, Akap1, Adprs, 1110038F14Rik, Rnf187, Nup93, Fbxl19, Dnajc10,
Vwde, Ccdc91, Swsap1, Sh3bp5, Gm38396, Ermardl1, Dtd1, Dedd, Crtc1, Triap1, Ska2, Prr11, Gatc, Eif1ad, Cic, Banf1, Mta3, Gatad2b, Ebag9, Wdr18, Tcea1, Kcnip1, Znhit1, Tmem69, Dynlt5,
Sirt2, Plod3, Nfkbib, Drc4, Fbxw5, Dapk3, Cnpy3, Cep295, Cdc25a, C8g, Ubap2, Sfi1, Mapt, Fbxo16, Cstpp1, Smc3, Psmf1, Phox2b, Cops6, Wdr76, Tcf12, Serinc1, Mphosph10
